Smooth_muscle (part 4 of 4)
Homo sapiens, Enrichr library Jensen TISSUES

Set type: genes or proteins expressed in a tissue or cell type
Resource: http://tissues.jensenlab.org/

Genes, continued:
SFT2D1, SFTPD, SFXN2, SFXN3, SFXN4, SFXN5, SGCA, SGCB, SGCG, SGCZ, SGF29, SGK1, SGMS1, SGMS2, SGO1, SGSM1, SGSM2, SGTA, SH2B3, SH2D1B, SH2D3A, SH2D4A, SH2D4B, SH2D5, SH2D6,
SH2D7, SH3BGR, SH3BGRL, SH3BGRL2, SH3BGRL3, SH3BP2, SH3BP4, SH3BP5L, SH3GL1, SH3GL2, SH3GLB1, SH3GLB2, SH3PXD2A, SH3PXD2B, SH3RF3, SH3TC1, SH3TC2, SHANK1, SHB, SHC1, SHC2, SHC3, SHCBP1, SHCBP1L, SHE,
SHFL, SHH, SHISA3, SHISA5, SHISA6, SHISA7, SHISA9, SHISAL1, SHOC1, SHPRH, SHROOM2, SHROOM3, SHROOM4, SHTN1, SIAH1, SIGLEC10, SIGLEC5, SIGLEC7, SIGLEC8, SIGLECL1, SIGMAR1, SIK1, SIK3, SIKE1, SIM1,
SIM2, SIN3A, SIN3B, SIPA1L1, SIPA1L2, SIPA1L3, SIRAL1, SIRPB1, SIRPB2, SIRPD, SIRT1, SIRT2, SIRT3, SIRT4, SIRT5, SIRT7, SIT1, SIX6, SKA1, SKA3, SKAP1, SKI, SKIC8, SKIDA1, SKP2,
SLAIN1, SLAMF7, SLBP, SLC10A3, SLC10A4, SLC10A6, SLC11A1, SLC11A2, SLC12A1, SLC12A2, SLC12A4, SLC12A7, SLC13A1, SLC13A3, SLC13A4, SLC14A2, SLC15A1, SLC15A3, SLC15A4, SLC15A5, SLC16A1, SLC16A14, SLC16A3, SLC16A4, SLC16A7,
SLC16A9, SLC17A3, SLC17A7, SLC18A2, SLC18A3, SLC18B1, SLC19A2, SLC1A1, SLC1A3, SLC1A4, SLC1A5, SLC1A7, SLC20A1, SLC22A13, SLC22A15, SLC22A16, SLC22A2, SLC22A23, SLC22A24, SLC22A25, SLC22A3, SLC24A2, SLC24A3, SLC25A1, SLC25A10,
SLC25A11, SLC25A12, SLC25A17, SLC25A20, SLC25A26, SLC25A27, SLC25A3, SLC25A30, SLC25A31, SLC25A32, SLC25A33, SLC25A37, SLC25A38, SLC25A39, SLC25A42, SLC25A53, SLC26A2, SLC26A6, SLC27A3, SLC27A4, SLC27A6, SLC28A1, SLC28A2, SLC29A1, SLC29A2,
SLC29A3, SLC2A10, SLC2A12, SLC2A14, SLC2A3, SLC2A4, SLC2A6, SLC30A1, SLC30A2, SLC30A3, SLC30A5, SLC30A7, SLC30A9, SLC33A1, SLC34A1, SLC35A2, SLC35B3, SLC35D2, SLC35F2, SLC35F3, SLC35F4, SLC35F5, SLC35F6, SLC35H1, SLC36A4,
SLC37A1, SLC37A2, SLC38A10, SLC38A11, SLC38A12, SLC38A2, SLC38A4, SLC38A7, SLC39A1, SLC39A10, SLC39A14, SLC39A3, SLC39A5, SLC39A6, SLC39A8, SLC39A9, SLC41A1, SLC41A2, SLC41A3, SLC43A1, SLC43A2, SLC43A3, SLC44A5, SLC45A3, SLC45A4,
SLC46A3, SLC47A1, SLC47A2, SLC4A10, SLC4A11, SLC4A1AP, SLC4A2, SLC4A4, SLC4A9, SLC50A1, SLC51B, SLC52A1, SLC5A3, SLC5A5, SLC61A1, SLC66A1LP, SLC66A2, SLC67A2, SLC68A1, SLC6A13, SLC6A14, SLC6A17, SLC6A20, SLC6A3, SLC6A7,
SLC6A8, SLC6A9, SLC75A1, SLC7A1, SLC7A10, SLC7A14, SLC7A4, SLC7A5, SLC7A6, SLC7A6OS, SLC8A2, SLC8A3, SLC9A1, SLC9A2, SLC9A5, SLC9A6, SLC9A7, SLC9B1, SLC9B2, SLC9C2, SLC9D1, SLCO4A1, SLCO6A1, SLF2, SLFN12L,
SLFN14, SLFN5, SLIT2, SLIT3, SLITRK3, SLITRK4, SLITRK5, SLITRK6, SLMAP, SLN, SLTM, SLU7, SLX1B, SLX4, SLX4IP, SLX9, SMAD2, SMAD4, SMAD7, SMAD9, SMAP1, SMAP2, SMARCA2, SMARCA4, SMARCA5,
SMARCAD1, SMARCB1, SMARCC1, SMARCC2, SMARCD1, SMARCD3, SMARCE1, SMC1A, SMC3, SMC4, SMC5, SMC6, SMCO1, SMCO3, SMCO4, SMCP, SMCR8, SMG1, SMG6, SMG8, SMG9, SMIM14, SMIM23, SMIM29, SMIM7,
SMN2, SMO, SMOC1, SMOX, SMPD2, SMPD3, SMPD4, SMPDL3A, SMPDL3B, SMS, SMTN, SMTNL1, SMTNL2, SMURF1, SMYD2, SMYD3, SMYD4, SNAI1, SNAI2, SNAP23, SNAP29, SNAP47, SNAPC4, SNCA, SNCAIP,
SNCG, SND1, SNED1, SNIP1, SNN, SNORC, SNRK, SNRNP200, SNRNP25, SNRNP27, SNRNP35, SNRNP40, SNRNP48, SNRNP70, SNRPA, SNRPA1, SNRPC, SNRPD1, SNRPD2, SNRPD3, SNRPG, SNW1, SNX1, SNX10, SNX12,
SNX14, SNX15, SNX16, SNX17, SNX21, SNX25, SNX27, SNX3, SNX30, SNX31, SNX32, SNX33, SNX5, SNX7, SNX8, SNX9, SOAT2, SOBP, SOCS1, SOCS2, SOCS5, SOCS6, SOD1, SOD2, SOD3,
SOFU1, SON, SORBS1, SORBS2, SORBS3, SORL1, SOS1, SOS2, SOWAHB, SOWAHC, SOWAHD, SOX17, SOX30, SOX4, SOX6, SOX7, SOX8, SP1, SP2, SP3, SP6, SP7, SP9, SPACA1, SPACA9,
SPACDR, SPAG1, SPAG16, SPAG4, SPAG5, SPAG7, SPAG9, SPANXB1, SPANXC, SPANXD, SPANXN4, SPARC, SPARCL1, SPART, SPAST, SPATA12, SPATA20, SPATA21, SPATA24, SPATA2L, SPATA31D1, SPATA31E1, SPATA31F1, SPATA31G1, SPATA31H1,
SPATA32, SPATA45, SPATA6L, SPATA7, SPATA9, SPATC1, SPATC1L, SPATS2, SPC25, SPCS1, SPCS3, SPDL1, SPDYE1, SPDYE2, SPDYE4, SPECC1, SPEF1, SPEG, SPEN, SPG11, SPG21, SPHK1, SPHKAP, SPI1, SPIC,
SPICE1, SPIDR, SPIN1, SPIN2A, SPIN2B, SPINDOC, SPINK4, SPINK6, SPINK8, SPINT1, SPIRE1, SPIRE2, SPMAP1, SPMAP2, SPMIP10, SPMIP5, SPMIP7, SPMIP8, SPNS1, SPOCD1, SPOCK1, SPON2, SPOPL, SPP1, SPR,
SPRED2, SPRY1, SPRY2, SPRY4, SPRYD3, SPTA1, SPTB, SPTBN4, SPTLC1, SPTY2D1, SPX, SQLE, SQOR, SQSTM1, SRA1, SRBD1, SRC, SRCIN1, SRD5A3, SREK1, SRF, SRGAP2, SRGAP3, SRMS, SRP19,
SRP68, SRP72, SRPK1, SRPK2, SRPK3, SRPRB, SRPX2, SRRM1, SRRM2, SRRM3, SRRM4, SRRM5, SRRT, SRSF1, SRSF10, SRSF11, SRSF2, SRSF3, SRSF4, SRSF6, SRSF9, SS18, SS18L1, SSB, SSBP1,
SSBP2, SSC5D, SSH2, SSH3, SSMEM1, SSR1, SSR3, SSTR1, SSTR3, SSX1, SSX2, SSX2B, SSX2IP, SSX3, SSX4, SSX5, ST13, ST18, ST3GAL2, ST3GAL5, ST6GALNAC1, ST6GALNAC6, ST7, ST7-OT4, ST8SIA1,
ST8SIA4, ST8SIA5, ST8SIA6, STAB1, STAB2, STAC, STAG1, STAG2, STAG3, STAM, STAM2, STAMBP, STAMBPL1, STAP2, STAR, STARD10, STARD3, STARD3NL, STARD4, STARD5, STARD6, STARD7, STARD8, STAT2, STAT3,
STAT5A, STAT5B, STAT6, STAU1, STAU2, STC1, STC2, STEAP2, STEEP1, STIM1, STIM2, STIP1, STK10, STK11, STK17A, STK25, STK26, STK32C, STK33, STK35, STK36, STK38, STK38L, STK39, STK4,
STMN1, STMN4, STOM, STOML1, STOML2, STON2, STPG3, STRA6, STRADB, STRAP, STRIP1, STRIP2, STRN, STRN3, STRN4, STUB1, STX10, STX11, STX12, STX16, STX17, STX18, STX19, STX2, STX4,
STX6, STX8, STXBP3, STXBP4, STXBP5, STXBP6, STYXL2, SUB1, SUCLA2, SUCLG1, SUCLG2, SUDS3, SUFU, SUGCT, SUGP1, SUGP2, SUGT1, SULF1, SULT1C2, SULT1C3, SULT1E1, SULT2B1, SUMF1, SUMF2, SUMO1,
SUMO2, SUMO4, SUN2, SUN3, SUN5, SUOX, SUPT16H, SUPT20H, SUPT5H, SUPT6H, SUPT7L, SUPV3L1, SURF2, SURF6, SUSD1, SUSD2, SUSD3, SUSD4, SV2B, SV2C, SVBP, SVEP1, SVIL, SVIP, SVOP,
SVOPL, SWI5, SWSAP1, SWT1, SYAP1, SYCE3, SYCP2L, SYDE1, SYF2, SYMPK, SYN1, SYNC, SYNCRIP, SYNDIG1L, SYNE1, SYNE3, SYNGR3, SYNJ1, SYNJ2, SYNM, SYNPO, SYNPO2, SYNPO2L, SYNRG, SYPL1,
SYT10, SYT12, SYT15, SYT16, SYT17, SYT4, SYT5, SYT6, SYT9, SYTL1, SYTL2, SYVN1, SZRD1, SZT2, TAAR1, TAAR5, TAB1, TAB3, TACC1, TACC2, TACO1, TACR3, TADA2B, TADA3, TAF1,
TAF10, TAF12, TAF13, TAF15, TAF1A, TAF4, TAF4B, TAF5, TAF6, TAF6L, TAF7, TAF8, TAF9B, TAFA1, TAFA2, TAFAZZIN, TAGAP, TAGLN, TALDO1, TANC2, TANGO2, TANGO6, TANK, TAOK1, TAOK3,
TAPBPL, TAPT1, TARBP2, TARDBP, TARM1, TARS1, TARS2, TAS1R1, TAS2R41, TAS2R60, TASOR, TATDN1, TATDN2, TATDN3, TAX1BP3, TBATA, TBC1D1, TBC1D12, TBC1D13, TBC1D14, TBC1D15, TBC1D19, TBC1D2, TBC1D20, TBC1D21,
TBC1D22B, TBC1D23, TBC1D24, TBC1D25, TBC1D26, TBC1D2B, TBC1D30, TBC1D31, TBC1D4, TBC1D5, TBC1D8B, TBC1D9, TBC1D9B, TBCA, TBCB, TBCC, TBCD, TBCEL, TBCK, TBK1, TBKBP1, TBL1X, TBL1XR1, TBL1Y, TBP,
TBPL2, TBR1, TBX1, TBX10, TBX18, TBX19, TBX2, TCAF2, TCEA1, TCEA2, TCEA3, TCEAL1, TCEAL2, TCEAL3, TCEAL5, TCEAL6, TCEAL7, TCEAL9, TCERG1, TCF12, TCF20, TCF21, TCF25, TCF3, TCF4,
TCF7L2, TCFL5, TCHP, TCIRG1, TCL1B, TCN1, TCOF1, TCP1, TCP10L, TCP10L2, TCP11L1, TCP11L2, TCTA, TCTN1, TCTN2, TCTN3, TDG, TDO2, TDRD1, TDRD10, TDRD15, TDRD3, TDRD5, TDRD7, TDRKH,
TDRP, TEAD3, TEAD4, TEC, TECPR1, TECPR2, TECR, TEDC1, TEDC2, TEFM, TEK, TEKT2, TEKT3, TEKT5, TELO2, TENM1, TENM2, TENT4A, TENT4B, TENT5A, TERB1, TERB2, TERF2, TERF2IP, TES,
TESC, TESK1, TESK2, TESPA1, TET1, TET2, TET3, TEX12, TEX13B, TEX14, TEX2, TEX22, TEX26, TEX261, TEX29, TEX35, TEX47, TEX55, TEX56P, TEX9, TF, TFAP2B, TFAP2D, TFAP4, TFB2M,
TFDP1, TFDP2, TFE3, TFEC, TFIP11, TFPI, TFR2, TFRC, TGDS, TGFA, TGFB1I1, TGFBI, TGFBR1, TGFBR3, TGIF1, TGM2, TGM5, TGM6, TGOLN2, TGS1, THADA, THAP11, THAP12, THAP5, THAP9,
THBS1, THBS2, THEM5, THEMIS2, THG1L, THNSL2, THOC2, THOC3, THOC6, THOC7, THRA, THRAP3, THRB, THSD4, THSD7B, THUMPD2, THUMPD3, THY1, THYN1, TIAM1, TIAM2, TICAM1, TIFA, TIGAR, TIGD1,
TIGD2, TIGD3, TIGD4, TIGD6, TIGD7, TIMCC, TIMD4, TIMM10, TIMM10B, TIMM13, TIMM17A, TIMM17B, TIMM21, TIMM23B, TIMM29, TIMM44, TIMM50, TIMM9, TIMMDC1, TIMP2, TIMP4, TINAGL1, TIPARP, TIPE3, TIPRL,
TIRAP, TJAP1, TJP1, TJP2, TJP3, TKT, TLCD1, TLCD4, TLDC2, TLE1, TLE2, TLK1, TLN1, TLN2, TLR7, TLR9, TLX3, TM2D2, TM7SF3, TM9SF1, TM9SF3, TM9SF4, TMA16, TMBIM1, TMBIM6,
TMC2, TMC4, TMC5, TMC6, TMC7, TMC8, TMCC1, TMCC3, TMCO6, TMED10, TMED2, TMED3, TMED5, TMED8, TMEFF2, TMEM106C, TMEM109, TMEM11, TMEM114, TMEM115, TMEM116, TMEM119, TMEM120B, TMEM126B, TMEM127,
TMEM131, TMEM131L, TMEM132A, TMEM132B, TMEM132C, TMEM139, TMEM140, TMEM143, TMEM144, TMEM150A, TMEM150B, TMEM151A, TMEM154, TMEM160, TMEM164, TMEM168, TMEM170A, TMEM170B, TMEM176A, TMEM176B, TMEM177, TMEM18, TMEM181, TMEM184C, TMEM192,
TMEM196, TMEM200C, TMEM202, TMEM205, TMEM208, TMEM212, TMEM215, TMEM218, TMEM222, TMEM223, TMEM225, TMEM229A, TMEM229B, TMEM230, TMEM233, TMEM235, TMEM237, TMEM245, TMEM248, TMEM252, TMEM254, TMEM255A, TMEM255B, TMEM260, TMEM263,
TMEM266, TMEM268, TMEM273, TMEM35A, TMEM35B, TMEM38A, TMEM38B, TMEM39B, TMEM42, TMEM43, TMEM45B, TMEM47, TMEM50B, TMEM51, TMEM51-AS2, TMEM52B, TMEM61, TMEM62, TMEM65, TMEM67, TMEM68, TMEM70, TMEM71, TMEM74, TMEM74B,
TMEM87A, TMEM88, TMEM8B, TMEM9, TMEM92, TMEM98, TMEM9B, TMF1, TMLHE, TMOD1, TMOD3, TMPO, TMPRSS11F, TMPRSS12, TMPRSS3, TMPRSS4, TMPRSS7, TMTC1, TMTC2, TMTC4, TMUB1, TMUB2, TMX3, TMX4, TNC,
TNFAIP1, TNFAIP3, TNFAIP6, TNFRSF10B, TNFRSF10C, TNFRSF11A, TNFRSF11B, TNFRSF12A, TNFRSF14, TNFRSF17, TNFRSF19, TNFRSF1A, TNFRSF1B, TNFRSF21, TNFSF10, TNFSF11, TNFSF12, TNFSF13B, TNFSF15, TNFSF4, TNFSF9, TNIK, TNIP3, TNK1, TNK2,
TNMD, TNN, TNNT3, TNPO1, TNPO2, TNPO3, TNR, TNRC18, TNRC6A, TNS1, TNS4, TOB1, TOB2, TOGARAM1, TOGARAM2, TOM1, TOM1L1, TOM1L2, TOMM20, TOMM22, TOMM34, TOMM40, TOMM40L, TOMM5, TOMM70,
TOP1, TOP1MT, TOP2B, TOP6BL, TOPAZ1, TOPBP1, TOPORS, TOR1AIP1, TOR1B, TOR3A, TOR4A, TOX, TOX4, TP53AIP1, TP53BP1, TP53BP2, TP53I11, TP53RK, TP73, TPBG, TPCN1, TPCN2, TPD52L2, TPGS2, TPH1,
TPH2, TPK1, TPM1, TPM3, TPP1, TPP2, TPPP, TPPP2, TPR, TPRA1, TPRG1L, TPRKB, TPRN, TPRXL, TPST1, TPT1, TPX2, TRA2A, TRA2B, TRABD, TRABD2A, TRADD, TRAF2, TRAF3IP2, TRAF3IP3,
TRAF4, TRAF5, TRAF6, TRAIP, TRAK1, TRAM1, TRAM2, TRAP1, TRAPPC12, TRAPPC14, TRAPPC2, TRAPPC2L, TRAPPC3, TRAPPC4, TRAPPC6B, TRDMT1, TREM1, TREM2, TREML2, TREML4, TREX1, TRH, TRIAP1, TRIB2, TRIB3,
TRIM11, TRIM13, TRIM14, TRIM21, TRIM22, TRIM23, TRIM24, TRIM28, TRIM32, TRIM33, TRIM35, TRIM37, TRIM41, TRIM43, TRIM44, TRIM46, TRIM49C, TRIM5, TRIM52, TRIM55, TRIM56, TRIM58, TRIM59, TRIM60, TRIM61,
TRIM64C, TRIM65, TRIM66, TRIM67, TRIM68, TRIM69, TRIM7, TRIM71, TRIM73, TRIML1, TRIO, TRIOBP, TRIP11, TRIP12, TRIP13, TRIP4, TRIP6, TRIR, TRMT1, TRMT10C, TRMT112, TRMT2A, TRMT6, TRMT61B, TRMT9B,
TRMU, TRNAU1AP, TRNT1, TRO, TRPC1, TRPC4AP, TRPC7, TRPM1, TRPM4, TRPM6, TRPM8, TRPT1, TRPV2, TRPV4, TRRAP, TRUB2, TSC1, TSC22D4, TSEN34, TSFM, TSG101, TSGA10, TSHR, TSHZ1, TSHZ2,
TSHZ3, TSLIG1, TSLIG2, TSLIG3A, TSLIG3B, TSLIG3C, TSNAX, TSNAXIP1, TSPAN12, TSPAN15, TSPAN16, TSPAN32, TSPAN33, TSPAN4, TSPAN8, TSPAN9, TSPO, TSPOAP1, TSPYL1, TSPYL2, TSPYL4, TSR1, TSR2, TSR3, TSSC4,
TSSK3, TST, TSTD2, TTBK2, TTC1, TTC12, TTC14, TTC16, TTC17, TTC19, TTC22, TTC23, TTC24, TTC27, TTC31, TTC32, TTC33, TTC38, TTC39A, TTC4, TTC7A, TTF1, TTI1, TTI2, TTK,
TTLL1, TTLL10, TTLL11, TTLL13, TTLL2, TTLL4, TTLL5, TTLL6, TTLL7, TTLL8, TTLL9, TTN, TTPAL, TTR, TUB, TUBA1A, TUBA1B, TUBA1C, TUBA3C, TUBA3E, TUBA4A, TUBA8, TUBAL3, TUBB2A, TUBD1,
TUBG1, TUBG2, TUBGCP2, TUBGCP3, TUBGCP4, TUBGCP5, TUFT1, TULP2, TULP4, TUSC1, TUT4, TUT7, TWF1, TWNK, TWSG1, TXLNA, TXLNB, TXN, TXN2, TXNDC11, TXNDC16, TXNDC17, TXNDC8, TXNDC9, TXNL1,
TXNRD1, TXNRD2, TXNRD3, TYK2, TYMS, TYMSOS, TYRP1, TYW1, U2AF1, U2AF1L4, U2AF2, U2SURP, UAP1, UBA1, UBA2, UBA3, UBA5, UBA52, UBAC1, UBAP1, UBAP2L, UBASH3A, UBB, UBC, UBE2C,
UBE2E2, UBE2F, UBE2G1, UBE2H, UBE2I, UBE2K, UBE2M, UBE2N, UBE2NL, UBE2S, UBE2U, UBE2W, UBE2Z, UBE3A, UBE3B, UBE3D, UBE4A, UBE4B, UBFD1, UBL3, UBL7, UBLCP1, UBN2, UBQLN1, UBQLN2,
UBR1, UBR2, UBR3, UBR7, UBTD1, UBTD2, UBTF, UBXN1, UBXN10, UBXN4, UBXN6, UBXN7, UCHL3, UCHL5, UCK1, UCK2, UCMA, UCN, UCN3, UCP1, UCP2, UCP3, UFC1, UFD1, UFM1,
UFSP1, UFSP2, UGGT1, UGT8, UHRF2, ULK2, ULK3, ULK4, UMODL1-AS1, UMPS, UNC13A, UNC13C, UNC45A, UNC50, UNC5C, UNC5CL, UNC93A, UNC93B1, UNK, UPF1, UPF3A, UPF3B, UPK1B, UPK2, UPK3A,
UPK3B, UPRT, UQCC3, UQCC4, UQCC5, UQCRB, UQCRC1, UQCRC2, UQCRFS1, URB1, URGCP, URM1, UROC1, UROD, UROS, USB1, USE1, USF1, USF3, USH1C, USP10, USP11, USP12, USP13, USP14,
USP15, USP16, USP17L10, USP17L13, USP17L15, USP17L18, USP17L2, USP17L20, USP17L21, USP18, USP2, USP20, USP22, USP24, USP25, USP28, USP29, USP31, USP33, USP34, USP35, USP36, USP37, USP38, USP42,
USP43, USP44, USP45, USP46, USP47, USP48, USP53, USP54, USP6NL, USP7, USPL1, UST, UTP11, UTP14A, UTP14C, UTP18, UTP23, UTP3, UTP4, UTRN, UVSSA, UXT, VAMP1, VAMP4, VAMP7,
VAMP8, VANGL1, VANGL2, VAPA, VAPB, VASH2, VASP, VBP1, VCAN, VCF1, VCF2, VCL, VCP, VCPIP1, VCPKMT, VCX2, VDAC1, VEGFA, VEGFD, VEPH1, VEZF1, VEZT, VGLL4, VIM, VIP,
VIPAS39, VIPR1, VIPR2, VMA22, VMO1, VMP1, VPREB3, VPS13A, VPS13C, VPS16, VPS25, VPS26A, VPS26C, VPS28, VPS29, VPS33A, VPS36, VPS37B, VPS37C, VPS41, VPS45, VPS4A, VPS50, VPS51, VPS53,
VPS8, VPS9D1, VRK1, VRK2, VRK3, VRTN, VSIG10, VSTM1, VSTM2A, VSTM4, VTA1, VWA1, VWA2, VWA3A, VWA5A, VWA5B1, VWA5B2, VWA8, VWC2, VWCE, VWDE, VXN, WAC, WAPL, WAS,
WASF1, WASF2, WASF3, WASH4P, WASHC2A, WASHC3, WASHC4, WASHC5, WASL, WBP1, WBP11, WBP1L, WBP4, WDCP, WDFY3, WDFY4, WDR1, WDR11, WDR12, WDR13, WDR18, WDR24, WDR25, WDR26, WDR27,
WDR3, WDR31, WDR33, WDR36, WDR37, WDR38, WDR41, WDR44, WDR45B, WDR47, WDR48, WDR53, WDR54, WDR55, WDR5B, WDR64, WDR7, WDR70, WDR72, WDR73, WDR74, WDR75, WDR83, WDR86, WDR87,
WDR88, WDR90, WDR91, WDR93, WDR97, WDTC1, WEE1, WEE2, WFDC1, WFIKKN1, WFIKKN2, WFS1, WHAMM, WHRN, WIF1, WIPF3, WIPI1, WIZ, WNK1, WNK2, WNK3, WNK4, WNT10A, WNT16, WNT2,
WNT3A, WNT7B, WNT8A, WNT9B, WRAP73, WRNIP1, WSB2, WSCD1, WSCD2, WT1, WTAP, WWC1, WWC2, WWC3, WWP1, WWP2, WWTR1, XAF1, XAGE2, XAGE3, XBP1, XCR1, XG, XIAP, XK,
XKR3, XKR4, XKR6, XKRX, XPA, XPC, XPNPEP1, XPNPEP2, XPO1, XPO5, XPOT, XRCC1, XRCC5, XRCC6, XRN1, XRN2, XYLT1, YAF2, YAP1, YARS1, YBEY, YBX1, YEATS2, YES1, YG018,
YI025, YI029, YIF1A, YIPF2, YIPF4, YJU2, YJU2B, YK004, YK019, YKT6, YLPM1, YO026, YOD1, YPEL1, YPEL2, YPEL3, YPEL4, YQ037, YS003, YT011, YTHDC1, YTHDF2, YWHAB, YWHAE, YWHAG,
YWHAQ, YWHAZ, YY1, YY2, ZAR1L, ZBED11, ZBED3, ZBED4, ZBED5, ZBED8, ZBED8L, ZBTB1, ZBTB10, ZBTB11, ZBTB14, ZBTB16, ZBTB17, ZBTB2, ZBTB20, ZBTB24, ZBTB25, ZBTB26, ZBTB3, ZBTB32, ZBTB33,
ZBTB35, ZBTB37, ZBTB39, ZBTB4, ZBTB41, ZBTB43, ZBTB44, ZBTB45, ZBTB46, ZBTB49, ZBTB5, ZBTB7A, ZBTB7B, ZBTB8A, ZC2HC1A, ZC2HC1B, ZC2HC1C, ZC3H10, ZC3H11A, ZC3H11D, ZC3H12A, ZC3H12C, ZC3H13, ZC3H14, ZC3H15,
ZC3H18, ZC3H3, ZC3H4, ZC3H6, ZC3H8, ZC3HAV1, ZC3HAV1L, ZC3HC1, ZC4H2, ZCCHC10, ZCCHC14, ZCCHC2, ZCCHC24, ZCCHC4, ZCCHC7, ZCCHC8, ZCCHC9, ZCWPW1, ZCWPW2, ZDHHC1, ZDHHC11, ZDHHC11B, ZDHHC12, ZDHHC16, ZDHHC18,
ZDHHC20, ZDHHC23, ZDHHC3, ZDHHC5, ZDHHC6, ZDHHC7, ZEB1, ZER1, ZFAND1, ZFAND2A, ZFAND2B, ZFAND4, ZFAND5, ZFAND6, ZFC3H1, ZFHX3, ZFHX4, ZFP14, ZFP28, ZFP36L1, ZFP36L2, ZFP42, ZFP82, ZFP90, ZFPL1,
ZFR, ZFR2, ZFTRAF1, ZFX, ZFY, ZFYVE19, ZFYVE27, ZFYVE28, ZGLP1, ZGPAT, ZHX2, ZHX3, ZIC3, ZIK1, ZIM3, ZKSCAN3, ZKSCAN4, ZKSCAN5, ZKSCAN7, ZKSCAN8, ZMAT2, ZMAT5, ZMIZ2, ZMYM2, ZMYM3,
ZMYM4, ZMYM5, ZMYND10, ZMYND11, ZMYND19, ZMYND8, ZNF101, ZNF106, ZNF112, ZNF114, ZNF124, ZNF132, ZNF133, ZNF134, ZNF135, ZNF140, ZNF143, ZNF146, ZNF148, ZNF16, ZNF165, ZNF169, ZNF174, ZNF177, ZNF18,
ZNF180, ZNF19, ZNF195, ZNF197, ZNF2, ZNF200, ZNF207, ZNF217, ZNF219, ZNF22, ZNF226, ZNF232, ZNF233, ZNF239, ZNF24, ZNF25, ZNF250, ZNF251, ZNF256, ZNF263, ZNF266, ZNF267, ZNF268, ZNF274, ZNF275,
ZNF276, ZNF280A, ZNF280C, ZNF280D, ZNF281, ZNF282, ZNF287, ZNF292, ZNF296, ZNF3, ZNF30, ZNF300, ZNF304, ZNF318, ZNF320, ZNF322, ZNF326, ZNF333, ZNF334, ZNF33A, ZNF33B, ZNF345, ZNF346, ZNF347, ZNF35,
ZNF354B, ZNF354C, ZNF362, ZNF366, ZNF37A, ZNF382, ZNF383, ZNF384, ZNF391, ZNF397, ZNF407, ZNF414, ZNF417, ZNF418, ZNF420, ZNF423, ZNF428, ZNF436, ZNF438, ZNF439, ZNF44, ZNF440, ZNF443, ZNF445, ZNF446,
ZNF449, ZNF451, ZNF454, ZNF461, ZNF462, ZNF467, ZNF470, ZNF473, ZNF474, ZNF480, ZNF484, ZNF487, ZNF488, ZNF490, ZNF496, ZNF497, ZNF500, ZNF501, ZNF502, ZNF503, ZNF507, ZNF511, ZNF512, ZNF512B, ZNF513,
ZNF514, ZNF518B, ZNF521, ZNF526, ZNF527, ZNF532, ZNF540, ZNF543, ZNF544, ZNF547, ZNF548, ZNF549, ZNF552, ZNF555, ZNF557, ZNF559, ZNF561, ZNF562, ZNF566, ZNF567, ZNF569, ZNF570, ZNF572, ZNF573, ZNF574,
ZNF577, ZNF579, ZNF580, ZNF584, ZNF587, ZNF592, ZNF593, ZNF598, ZNF599, ZNF607, ZNF608, ZNF609, ZNF610, ZNF613, ZNF614, ZNF618, ZNF619, ZNF620, ZNF622, ZNF623, ZNF624, ZNF626, ZNF628, ZNF638, ZNF639,
ZNF641, ZNF644, ZNF646, ZNF648, ZNF649, ZNF653, ZNF655, ZNF658, ZNF66, ZNF660, ZNF662, ZNF665, ZNF668, ZNF670, ZNF671, ZNF672, ZNF677, ZNF682, ZNF683, ZNF687, ZNF688, ZNF689, ZNF69, ZNF691, ZNF695,
ZNF696, ZNF7, ZNF700, ZNF701, ZNF703, ZNF704, ZNF707, ZNF709, ZNF71, ZNF710, ZNF711, ZNF717, ZNF736, ZNF740, ZNF749, ZNF750, ZNF75A, ZNF75D, ZNF763, ZNF766, ZNF768, ZNF771, ZNF774, ZNF776, ZNF777,
ZNF778, ZNF782, ZNF783, ZNF787, ZNF789, ZNF79, ZNF790, ZNF791, ZNF792, ZNF799, ZNF8, ZNF80, ZNF800, ZNF804A, ZNF804B, ZNF805, ZNF812P, ZNF814, ZNF816, ZNF821, ZNF823, ZNF827, ZNF83, ZNF830, ZNF835,
ZNF836, ZNF837, ZNF839, ZNF84, ZNF841, ZNF846, ZNF85, ZNF852, ZNF862, ZNF891, ZNFX1, ZNG1A, ZNG1B, ZNG1E, ZNG1F, ZNHIT1, ZNHIT6, ZNRF1, ZP4, ZPR1, ZRANB1, ZRANB2, ZRANB3, ZRSR2, ZRSR2P1,
ZSCAN18, ZSCAN2, ZSCAN20, ZSCAN22, ZSCAN23, ZSCAN29, ZSCAN30, ZSCAN31, ZSCAN32, ZSCAN4, ZSCAN5A, ZSCAN5B, ZSCAN5C, ZSCAN9, ZSWIM1, ZSWIM2, ZSWIM5, ZSWIM6, ZSWIM7, ZSWIM8, ZSWIM9, ZW10, ZWILCH, ZWINT, ZYG11B,
ZYX
